spermidine biosynthetic process
Arabidopsis thaliana, Gene Ontology annotations

The chemical reactions and pathways resulting in the formation of spermidine, N-(3-aminopropyl)-1,4-diaminobutane.

Identifier: GO:0008295
Synonyms: spermidine anabolism; spermidine biosynthesis; spermidine formation; spermidine synthesis
Parent terms: is a polyamine biosynthetic process; is a spermidine metabolic process
Aspect: biological process
Evidence codes: IBA biological aspect of ancestor; IDA direct assay; IEA electronic annotation; IMP mutant phenotype

Genes annotated directly (10):
- ADC1 (arginine decarboxylase 1): involved in, IEA
- ADC2 (arginine decarboxylase 2): involved in, IEA
- AT3G17717 (S-adenosylmethionine decarboxylase proenzyme): involved in, IEA
- AT3G25570 (Adenosylmethionine decarboxylase family protein): involved in, IEA; IBA
- AT5G15950 (Adenosylmethionine decarboxylase family protein): involved in, IEA; IBA
- BUD2 (Adenosylmethionine decarboxylase family protein): involved in, IMP PMID:16699540; IEA; IBA
- SAMDC (S-adenosylmethionine decarboxylase): involved in, IMP PMID:16699540; IEA; IBA
- SPDS1 (spermidine synthase): acts upstream of or within, IDA PMID:12220656 | involved in, IBA; IEA
- SPDS2 (spermidine synthase 2): acts upstream of or within, IDA PMID:12220656 | involved in, IBA; IEA
- SPDS3 (spermidine synthase 3): involved in, IBA
